GO term: symbiont-mediated suppression of host innate immune response
Species: Candida albicans SC5314
Database: Gene Ontology annotations
Description: A process in which a symbiont inhibits or disrupts the normal execution of the innate immune response of the host organism, the host's first line of defense against infection. The host is defined as the larger of the organisms involved in a symbiotic interaction.
Identifier: GO:0052170
Synonyms: down regulation by symbiont of host innate immunity; down-regulation by symbiont of host innate immunity; downregulation by symbiont of host innate immunity; negative regulation by symbiont of host innate immune response; negative regulation by symbiont of host innate immunity; negative regulation of host innate immune response
Parent terms: is a symbiont-mediated perturbation of host innate immune response; is a symbiont-mediated suppression of host immune response
Aspect: biological process
Evidence codes: IMP mutant phenotype

Genes annotated directly (1):
- CMI1: acts upstream of or within, IMP PMID:39084229
